Organism: Rattus norvegicus
Source: miEAA, KEGG mature

microRNAs (13):
rno-let-7a-5p rno-miR-1-3p rno-miR-143-3p rno-miR-145-5p rno-miR-181d-3p rno-miR-19b-3p rno-miR-21-3p rno-miR-24-3p rno-miR-290 rno-miR-29b-3p rno-miR-30c-5p rno-miR-350 rno-miR-433-3p

microRNA set: GnRH signaling pathway
